# G47518TP

Organism: Homo sapiens
Source: Harmonizome dataset GlyGen Glycosylated Proteins
Set type: glycan
Association: protein-ligand (chemical) associations curated from protein association studies
Measurement: association by literature curation

Genes (144):
KLK3, SELENOP, CEL, CETP, ICAM2, A1BG, VTN, ALCAM, TNC, UGT2B15, MGAM, IGDCC4, PTGFRN, EHHADH, PIP, IL33R, MET, GPNMB, LAMP1, SERPINA4, SERPINF2, SERPIND1, CNTN4, ADAMTS13, DSG2,
LPA, LTF, ASGR2, KNG1, PTPRC, ATRN, FMOD, CPB2, F8, PECAM1, RELN, EPO, BTD, LRG1, HEG1, SEZ6L2, HOXB3, GP5, AHSG, CD59, NRG1, ENPP1, ORM2, SERPINA5, IGHA2,
APOH, BST2, IGHG2, SERPINC1, CBLN4, CNDP1, EFNB2, SVEP1, CADM1, ITGB1, CFH, IGFALS, AFM, CPD, TRAPPC8, APOM, HP, SERPINA7, HPX, MSLN, C4BPA, SCARB2, SERPINA6, IGHG3, ITIH4,
EGFR, LAMA4, SERPINA1, CP, LUM, A2M, ADGRG6, CDH13, CGA, LYVE1, KLKB1, CFHR3, C4BPB, MPO, APOD, CACNA2D1, VWF, PON1, ACAN, CTSL, CFI, FAM234A, EPCAM, ENTPD2, NTRK2,
CNTN3, F3, PIGR, F2, SERPINA3, NECTIN4, F9, LGALS3BP, ITGA5, LNPEP, IGHG4, AZGP1, SERPINA10, IGHG1, CLU, APOB, ADAMDEC1, FLNB, CFHR4, CD44, PCDH9, F11, PTK7, LAMA2, IFNAR2,
LAMP2, CA12, ICOSLG, PSAP, ORM1, SLC3A2, ITIH1, UMOD, OIT3, SERPING1, MMRN2, FGFR1, F13B, FN1, PLG, GGT1, CD4, ACE2, FSHB

Link: https://glygen.org/glycan/G47518TP
